Organism: Danio rerio
Source: Gene Ontology annotations
Aspect: biological process
Evidence codes: IGI genetic interaction

Genes annotated directly (2):
- fbln1 (fibulin 1): acts upstream of or within, IGI with ZFIN:ZDB-MRPHLNO-100528-8, ZFIN:ZDB-MRPHLNO-121030-1 PMID:22771579
- hmcn2 (hemicentin 2): acts upstream of or within, IGI with ZFIN:ZDB-MRPHLNO-100528-8, ZFIN:ZDB-MRPHLNO-121030-1 PMID:22771579

Further genes annotated to more specific terms (2):
acvr1l tll1

GO term: embryonic medial fin morphogenesis
The process, occurring in the embryo, by which the anatomical structures of the medial fin are generated and organized. Medial fins are unpaired fins of fish, usually located dorsomedially or ventromedially and primarily used for stability while swimming.
Identifier: GO:0035122
Synonyms: embryonic unpaired fin morphogenesis
Parent terms: is a embryonic appendage morphogenesis; is a medial fin morphogenesis
Child terms with annotated genes: embryonic caudal fin morphogenesis (2)
